Organism: Homo sapiens
Source: Harmonizome dataset DepMap CRISPR Gene Dependency
Set type: cell line
Association: gene-cell line associations by sensitivity of cell line to gene knockdown
Measurement: relative cell proliferation

Genes (559):
CRTC1, CALB1, CALM2, MCCC2, MAML2, DDX60, SIPA1L3, TRMT13, SPATA31F1, WFDC10B, IQGAP3, SPANXN1, CGREF1, ZNF33B, OAF, LAIR2, RAB31, CDKL1, ZNF552, CACNA1D, MYO6, C5orf34, SPEM1, BRPF3, TNFSF14,
C11orf52, COL17A1, ZNF71, NLRP9, DNAH5, MPEG1, FAXDC2, SHLD1, ANKRD6, TMEM61, KCTD9, ZNF284, ZDHHC20, KY, GJD4, KRTDAP, IER5, AIF1, TMEM266, CALCOCO2, TLR5, IL15RA, PSPH, IL4I1, SLC39A14,
ALDH8A1, RBPJL, MYL6, CCDC180, CDK10, USP47, H2BC10, SHC4, GJA9, TPPP, GABRB2, PDGFA, TRIM39, PCDHB16, TRIM45, RDH10, PIK3C2G, ASAP2, VPS9D1, LSP1, RAB2B, NPR3, CCN6, MYCT1, VSTM1,
CLDN17, DYNC1LI1, UGDH, ZNF662, HLCS, FBXO32, RAB11FIP4, COL25A1, NCR3LG1, WFIKKN1, SLC36A3, DUSP15, ACTBL2, SLC27A5, PRR5L, SLC1A3, ABCB11, ADAM28, LDLRAD1, PRSS1, UCP3, VN1R4, GPR149, SLC71A2, OSGIN1,
ZNF606, ENPEP, OGFOD2, FOLH1, XTBD1, WRN, ECPAS, ZNF460, RNF6, GRIN2A, TSPYL2, KRT78, ZNF469, IQCN, HELZ, TERT, ZNF100, PNPLA1, CRYAB, SMIM17, ZNF777, TOP6BL, LYPD6, GBP3, CHRNA7,
EPS8L2, KRTAP13-1, GRHL2, VAV3, ATP10D, SAG, APOBEC2, MUC16, TFF3, PXYLP1, TCAIM, AGFG2, SMCO4, MAP7, DEPDC1, ANKRD17, AKAP12, ONECUT2, CEBPB, DPH5, ZNF34, RDH8, SEPTIN2, EPSTI1, CCDC39,
CEP72, IQCC, ARHGAP23, KDM5B, SYT2, SYTL5, FAM107A, DSCAML1, ZNF417, CYP4F11, PPP1R13B, JAKMIP2, SLAMF9, KRT5, AQP10, CCDC71, CDKN2AIP, VMO1, KIF15, TRIM5, DAAM1, TAOK1, HMGXB3, TAS2R7, CACNB1,
BHMT2, PLTP, VAV1, MX1, CCL3L3, CDK8, PIGO, WSCD2, ZNF32, NDFIP1, EHD3, SH3RF1, CKAP2L, KIF26A, PUS7, SSR2, CCL14, BTBD8, HTR2A, SCGB1D1, LGALS7B, NPW, OR13H1, POLD4, SLC9A3,
FN3K, KLHL12, CSPP1, CIDEA, PLA2G6, GDF2, SH2D7, IGFALS, ZDHHC4, TRPV5, DGKE, AGO1, POGLUT1, UCHL3, GALNT7, HES7, GCC1, PTP4A1, ZNF155, OR7C1, ROCK2, AGBL3, KCNIP1, C1QTNF9, OR52M1,
LYST, CDC37L1, LAMB1, C9, CRTAC1, ALG6, FUT2, ING2, ZNF214, DOLPP1, DPRX, EXOG, PHF8, ARID3A, MAGEH1, GOLIM4, TNFRSF1B, HERC6, ADCYAP1R1, INKA2, PFDN4, MAT1A, CDK16, PRKCG, GSTM2,
CD2AP, WASHC2C, TMEM87A, LRRC4C, VPS26C, CMPK2, TMEM39B, DYNLT1, TNNI1, RANBP9, CFAP52, INHBC, CCN5, MAP3K19, PCDHGB4, PAQR9, GXYLT1, SRI, ZNF667, ZNF624, KCNJ3, TRIM22, SSR1, RPH3AL, ITGB4,
FNDC11, KANK4, LDB2, PHF10, LRRC28, HEXD, SYNGR1, NOTCH2, PCDHB5, CHI3L1, HOXA7, AKNA, EVI5L, ALX4, PRKACA, GJB2, GAREM1, CMBL, LMOD3, PCDH7, COA1, MMP3, PRSS3, HEG1, SYT7,
TKTL2, IFT81, HTR2B, GOLGA8M, HSD17B6, DVL2, PTRH1, PVALB, SENP1, SLC25A35, AVP, SLC71A1, PRODH2, RAB35, PHYKPL, SLC15A2, MYL12B, XRCC1, CFAP92, RASGEF1B, MLN, PLCB3, OR1D5, SLC13A3, TAGLN3,
GSTA1, ATAD3C, ATXN7L3, SAPCD2, IRS4, KYNU, QRICH1, SLC27A6, TXLNG, C4orf46, DPPA5, STBD1, TEKT1, ADGRG4, ZFPL1, COMMD8, CENPB, DGKA, AURKC, ACTR5, ANP32A, UAP1, OR2B2, REM1, PARP2,
GABRR2, LRRC17, ANK3, NSD1, NUMB, PROM1, ARGFX, RANBP10, ZNF584, LIG3, TMEM62, CYP2A13, TENM4, DNAI1, HEATR6, PGAP1, OLA1, IQGAP1, ZNF766, HSPB2, PRXL2A, MYD88, RFXANK, TIMP3, HECTD1,
POLQ, RGS14, RRM2B, RAP2B, TCTN2, CEACAM19, IL27RA, KCNJ14, LHX6, ALDH5A1, KLF7, RPL22L1, SLC50A1, ZNF695, SORT1, ACSM6, FAM177A1, HOXC5, PPY, RTP4, SEC31B, TMCO5A, TRIM23, IL12RB1, CSTPP1,
P2RX4, KDM4E, CHRM5, ATF3, RBM5, ZNF701, HSD3B2, NLRP7, DPM1, SLC5A9, IFT38, SLC12A6, KIF22, CENPF, DTNBP1, STYK1, SLC22A9, PPM1D, DDX31, SLC1A2, GOLGA2, MSH2, MUC20, HAGH, ABHD12B,
MZF1, RNFT2, HSPA13, TBC1D4, ZNF75A, ZSWIM1, HTR7, PRSS21, VPS13B, ACTN1, PPP2R2A, DRAXIN, EEF1AKMT2, PPME1, ITGA9, TRIM61, TNKS2, OPALIN, GNAQ, BMP6, CCDC74B, AMH, MRGPRX1, FTCD, C9orf152,
RGL1, RSPO1, GREM1, RPS6KC1, JUNB, SLC22A11, SBK1, CCDC80, KIF2C, C1orf198, TMEM242, XKRX, CHST7, CLCN7, CANT1, ZNF266, TMEM204, MYSM1, ZNF558, ANKRD13A, TGFBR1, SHC1, AXDND1, ATP1B4, MDM4,
SPACA4, POU5F1, F3, ZNF836, USP1, OR6A2, CNOT8, CEP135, CELF6, SEC62, ULK2, C3orf70, KCNC4, LRCH4, KIF21B, PCMTD2, ENKD1, HRAS, LIG4, BTBD17, VCAM1, AFF3, ZNF219, TMEM214, DPY19L2,
CNOT7, DAXX, TTC23, MAGEA11, TTC32, ZNF350, TMEM64, FGFBP1, RNASEH2C, TBC1D8, S100A1, SNRPA, RNF39, FBXW4, RNF19B, LARP6, IGFBP7, SSR3, PITPNM2, PEX5L, EGFL8, VMA21, SYNE1, WFDC3, ZFYVE9,
RFTN1, IL11, METAP1D, TATDN2, MPV17, TMC5, C1QTNF9B, WASHC3, ESRP2, OR2C3, ZNF28, IGFN1, ADRM1, FOXN4, ESRP1, TMEM123, CCL24, WHAMM, SDC1, EIF3L, AMIGO1, LIFR, POLR3D, RARRES2, ARHGAP12,
RNF152, C2CD2L, SAP25, OR1K1, ZNF222, PIWIL4, MEMO1, RASA4, TRPM2

Gene set: NCIH292
Link: https://depmap.org/portal/cell_line/ACH-001075
